GOBP_L_METHIONINE_METABOLIC_PROCESS
Mus musculus, MSigDB 2026.2.Mm, GO biological process

L-methionine metabolic process

Exact source: GO:0006555

Members (17):
- Adi1 (acireductone dioxygenase 1)
- Ahcy (S-adenosylhomocysteine hydrolase)
- Ahcyl1 (S-adenosylhomocysteine hydrolase-like 1)
- Ahcyl2 (S-adenosylhomocysteine hydrolase-like 2)
- Apip (APAF1 interacting protein)
- Bhmt (betaine-homocysteine methyltransferase)
- Bhmt2 (betaine-homocysteine methyltransferase 2)
- Enoph1 (enolase-phosphatase 1)
- Gnmt (glycine N-methyltransferase)
- Mat1a (methionine adenosyltransferase 1A)
- Mri1 (methylthioribose-1-phosphate isomerase 1)
- Mtap (methylthioadenosine phosphorylase)
- Mthfd1 (methylenetetrahydrofolate dehydrogenase (NADP+ dependent), methenyltetrahydrofolate cyclohydrolase, formyltetrahydrofolate synthase)
- Mthfr (methylenetetrahydrofolate reductase)
- Mtr (5-methyltetrahydrofolate-homocysteine methyltransferase)
- Mtrr (5-methyltetrahydrofolate-homocysteine methyltransferase reductase)
- Nit2 (nitrilase family, member 2)
